Gene list: MP_ABNORMAL_THYROTROPH_MORPHOLOGY
Species: Mus musculus
Database: MSigDB 2026.2.Mm, Mammalian Phenotype Ontology
Description: any structural anomaly of an anterior pituitary cell that produces thyroid-stimulating hormone
Exact source: MP:0008326

Members (14):
- Cga (glycoprotein hormones, alpha subunit)
- Drd2 (dopamine receptor D2)
- Fshr (follicle stimulating hormone receptor)
- Insm1 (insulinoma-associated 1)
- Lhx3 (LIM homeobox protein 3)
- Pax8 (paired box 8)
- Pitx1 (paired-like homeodomain transcription factor 1)
- Pitx2 (paired-like homeodomain transcription factor 2)
- Pou1f1 (POU domain, class 1, transcription factor 1)
- Prop1 (paired like homeodomain factor 1)
- Smpd3 (sphingomyelin phosphodiesterase 3, neutral)
- Thrb (thyroid hormone receptor beta)
- Tshr (thyroid stimulating hormone receptor)
- Wnt4 (WNT family member 4)
